Organism: Homo sapiens
Source: ChEA3 tissue library, lymphatic
Content: genes co-expressed with the factor in samples of this tissue

Co-expressed genes (300):
AC108868.3 SSR4P1 RP11-849F2.10 CTD-2647E9.1 TUBBP2 CH17-260O16.1 ANKUB1 EIF3FP3 ACTL10 CYP2D7 MS4A6E IL6STP1 RP11-887P2.3 RP11-228M15.1 CEP76 RP11-329A14.1 LGMNP1 TGIF2-RAB5IF DNAAF8 NPM1P39 U47924.6 CBX3P9 CRIPTOP5 THRAP3P1 TXNDC16
FTH1P12 AC068522.4 KCNK3 CTBP2P8 RP11-540D14.8 RPL26P19 IGHV1OR15-3 MEMO1P1 RP11-46A10.6 CTD-2561J22.3 UNC93B3 FTH1P11 POLR2CP1 RP11-326E7.1 ZFYVE9P1 RP11-261C10.8 CBX3P1 MPRIPP1 RP11-397G5.2 RP13-383K5.4 RPL13AP25 FABP5P11 RP11-536C10.12 KRT8P31 C20orf144
ACSBG2 TCEAL6 RP11-472B18.1 CTC-329H14.1 PRRG2 TBC1D3JP PIH1D2 HK2P1 RP11-100N21.1 TCAF1P1 VDAC1P4 PUDPP2 OR14K1 RP11-117N2.2 RPL36AP48 NAP1L1P2 HSP90AB3P BUD13P1 FADS6 H2BC19P FTH1P10 RP11-548H18.2 RP11-490H24.5 TTC23L RP11-216N14.7
STMN1P1 PDILT RP11-618P17.4 RC3H2 ATP8B5P CTD-2026D20.3 TM2D1 ATP6V1E1 KCNG4 C17orf67 FTH1P20 RP4-539M6.19 DUSP8P5 CTC-487M23.8 OTUD6A LRFN1 CD177P1 FTH1P3 SLC9B1 C2orf42 MYL10 TBX19 CH17-385C13.2 RP4-635A23.4 HNRNPA3P6
AC005822.1 RBM14-RBM4 BBS7 FAM74A4 ZNF835 ADRB2 CSTL1 IFI27L1 MAB21L1 ADAM3A ZFAND6 GCC1 TXNL4A CCNP MRO FEM1B PSORS1C1 RP11-548K23.11 WASF4P IGHV3-62 CLEC4E FASTKD4 PMP2 SLC27A1 SPSB2
FPR2 RAB4B-EGLN2 PPM1E XXBAC-BPG248L24.12 EIF1AXP1 KCTD19 SFT2D3 PSPN ASB16 MEGF10 BORCS6 DISP1 GNRHR2 PILRA WDSUB1 RAB29 VPS37C SNURF ROPN1L CIART TSPAN13 GALK2 ADAMTS20 CLVS1 DTX2P1
ELMOD1 NPW CASP14 ZDHHC8BP DNLZ RP11-526A4.1 MED18 RNF6 SLC35B4 MAGT1 LNX2 C19orf44 PCBD2 C1orf216 SRR KCNS1 GIGYF2 MORF4L1P1 ACTR3B B9D1 RPL23A RRAGD PLEKHB2 ZNF208 SEPTIN14
STIMATE ZNF620 PABIR3 DZIP1L BOLA1 DHX8 NR2C2 EEF1A1P30 CDS2 ZNF319 CPEB3 RP11-32B5.1 RALYL ZNF614 C1orf74 PKD2L1 SETDB1 PEAK3 ISM1 ABHD17C RP5-877J2.1 INTS13 DMC1 YIPF5 SNTG2
ADGRF3 TAF9BP1 IMMP2L C19orf47 PTRH2 PEX11G NOP56 ABHD14A-ACY1 STX11 CCDC162P NUDT17 PEX39 RNF216P1 TNFRSF10C RNF24 RIPK3 PNPLA3 HIGD1A AC073052.1 NOTO FBXW2 MLANA TFB2M DTWD2 SULT1B1
RBM43 SPP2 ZNF786 AD000671.6 CTC1 DSN1 CD300LB METTL2A PRDM11 MTO1 FCGR2A DCP2 ABRA SCAND3 BICD2 GPR22 ZNF20 CRIPAK NLRP6 IP6K1 POLN KTI12 TRNT1 CSKMT VRK2
MYRIP SLC30A8 TMC5 MORN3 ZNF736 ZNF829 EIF4A1P5 SLC35D4 AC004951.5 IGKV3-7 TOP3A HES7 TMLHE RASAL1 ICAM4 CAPS2 HPS6 ST8SIA4 NEDD8-MDP1 TRAPPC2 DKC1 CHUK RCOR1 DDI2 PAQR8
NDST3 INTS5 NANOS1 CYP51A1P2 RBMX NPM1P14 AC024592.12 CCDC157 CES4A ANKRD36BP1 GRWD1 CDC5L SNX24 NDOR1 AGTPBP1 JAK2 RP11-701H24.9 MS4A6A SOAT1 MEPCE PHB2 ZNF429 GPRASP3 COG8 PABPC1P4

Transcription factor: ZNF324B (zinc finger protein 324B)
